Andersen-Tawil syndrome
Mus musculus, Alliance of Genome Resources disease annotations

A long QT syndrome that has material basis in autosomal dominant inheritance of a mutation in the KCNJ2 gene which disrupts the rhythm of the heart's lower chambers (ventricular arrhythmia) and results in an unusually small lower jaw (micrognathia), low-set ears, and an abnormal curvature of the fingers called clinodactyly.

Identifier: DOID:0050434
Synonyms: Andersen cardiodysrhythmic periodic paralysis; Andersen cardiodysrythmic periodic paralysis; Andersen syndrome; ATS; long QT syndrome 7; LQT7
Parent terms: is a autosomal dominant disease; is a long QT syndrome
Evidence codes: IEA electronic annotation

Associated genes (1):
- Kcnj2 (potassium inwardly-rectifying channel, subfamily J, member 2): implicated via orthology, IEA based on KCNJ2 (Hsa)
